# Hepacam

Organism: Mus musculus
Source: miEAA, miRTarBase mature

microRNAs (2):
mmu-miR-425-5p, mmu-miR-7b-5p
